GO term: inorganic ion homeostasis
Species: Canis lupus familiaris
Database: Gene Ontology annotations
Description: Any process involved in the maintenance of an internal steady state of inorganic ions within an organism or cell.
Identifier: GO:0098771
Parent terms: is a chemical homeostasis
Child terms with annotated genes: intracellular iron ion homeostasis (55); intracellular zinc ion homeostasis (26); magnesium ion homeostasis (8); phosphate ion homeostasis (10); sulfate ion homeostasis (1); chloride ion homeostasis (15); copper ion homeostasis (6); manganese ion homeostasis (4); calcium ion homeostasis (143); potassium ion homeostasis (24); sodium ion homeostasis (22); multicellular organismal-level iron ion homeostasis (6); ammonium homeostasis (6)
Aspect: biological process
Evidence codes: IBA biological aspect of ancestor; IEA electronic annotation

Genes annotated directly (4):
- FBXL5 (F-box and leucine rich repeat protein 5): involved in, IEA
- FXN (frataxin): involved in, IEA
- HAMP (hepcidin antimicrobial peptide): involved in, IEA
- UNC93A (unc-93 homolog A): involved in, IBA

Further genes annotated to more specific terms (280):
A0A8I3MGP6, A0A8I3MUS1, A0A8I3MXD9, A0A8I3MXI0, A0A8I3NGB2, A0A8I3NL40, A0A8I3NLQ4, A0A8I3NVC2, A0A8I3NVK3, A0A8I3P3K6, A0A8I3P4S2, A0A8I3PJ77, A0A8I3PP02, A0A8I3S221, ABCB7, ABCC6, ACO1, AFG3L2, ALPL, ANKRD9, ANXA6, ASPH, ATP12A, ATP13A1, ATP13A2,
ATP13A3, ATP13A4, ATP13A5, ATP1A1, ATP1A2, ATP1A3, ATP1B1, ATP1B2, ATP1B3, ATP2A2, ATP2B1, ATP2B2, ATP2B3, ATP2B4, ATP2C1, ATP4A, ATP4B, ATP6AP1, ATP6V0A2, ATP6V0D1, ATP6V1A, ATP6V1G1, ATP7A, ATP7B, B2M,
BAK1, BOLA2B, C19orf12, CA12, CACNA1A, CACNA1D, CACNB2, CALB1, CALB2, CALCA, CALCB, CALHM5, CASQ2, CASR, CAV1, CAV2, CAV3, CCDC22, CCDC47, CCL3, CCL8, CCR1, CD40, CDH23, CDH5,
CHERP, CIB2, CIB3, CISD1, CNNM1, CNNM2, CNNM3, CNNM4, COMMD1, CRSP-2, CRSP-3, CRSP-4, CYBRD1, CYP27B1, DHRS7C, DMTN, DRD3, DRD4, EDN1, EDN2, EDN3, EDNRA, EDNRB, EGLN1, ERFE,
F2, FAM20A, FATE1, FGF23, FRRS1, FTH1, FTL, GCM2, GDF2, GLRX3, GLRX5, GLUL, GRID2IP, HCRTR1, HCRTR2, HEPHL1, HERPUD1, HJV, HMOX1, HRC, HTR2B, HTR2C, IREB2, ISCU, JPH2,
KCNA1, KCNE3, KCNH1, KCNH2, KCNJ13, KCNK16, KCNMA1, KCNQ1, KCTD17, LETM1, LOC100855552, LOC102154317, LOC119868428, LOC119877135, LOC119877428, LOC119878918, LOC484507, LOC608550, MAIP1, MCOLN1, MCU, MCUB, MCUR1, MICU1, MICU2,
MICU3, MT-III, MT1E, MT2A, MT4, MYC, NCOA4, NDFIP1, NPPC, NT5E, NUBP1, OTC, PACS2, PDZD8, PKHD1, PLN, PRKACA, PRND, PSEN1, PSEN2, PTH, PTH1R, RHAG, RHBG, RHCE,
RHCG, RMDN3, RYR1, RYR2, RYR3, SCARA5, SCGN, SCN7A, SCNN1A, SCNN1B, SCNN1G, SELENOK, SELENON, SFRP4, SLC11A1, SLC11A2, SLC12A1, SLC12A2, SLC12A3, SLC12A4, SLC12A5, SLC12A6, SLC12A7, SLC12A8, SLC12A9,
SLC1A1, SLC24A1, SLC24A2, SLC24A3, SLC24A4, SLC24A5, SLC25A23, SLC30A1, SLC30A10, SLC30A5, SLC30A7, SLC30A8, SLC30A9, SLC34A1, SLC34A2, SLC34A3, SLC35G1, SLC39A13, SLC39A4, SLC39A6, SLC39A7, SLC39A8, SLC41A1, SLC8A1, SLC8A3,
SLC8B1, SLC9A1, SLC9A3, SLC9B2, SMAD4, SMAD5, SMDT1, SPPL2C, STC1, STC2, STIM1, STIM2, STK39, STOML2, SV2B, SYNPO, TFR2, TFRC, TGM2, THADA, TMC6, TMC8, TMCO1, TMEM163, TMEM165,
TMEM174, TMEM178A, TMEM203, TMEM64, TMPRSS6, TMTC2, TPCN2, TRPA1, TRPC1, TRPC2, TRPC3, TRPC4, TRPC5, TRPC6, TRPC7, TRPM7, TRPV4, TRPV5, TSPOAP1, TUNAR, VAPB, VMA12, VPS54, WFS1, WNK1,
WNK4, WNT5A, XPR1, ZNG1, ZNHIT1
